GOBP_UBIQUITIN_RECYCLING
Homo sapiens, MSigDB 2026.2.Hs, GO biological process

ubiquitin recycling

Exact source: GO:0010992

Members (11):
AMBRA1, IDE, PINK1, PRKN, RNF135, TRIM32, TRIM6, UBE2C, UBE2K, UBE2S, VPS54
